# PRDM15 (PR/SET domain 15)

Organism: Homo sapiens
Source: ChEA3 tissue library, prostate
Content: genes co-expressed with the factor in samples of this tissue

Co-expressed genes (300):
EHMT1, CDK12, PCNT, CLCN2, AACS, RAI1, SMYD4, TFAP4, NCOA6, SIMC1, LRP5L, SCLY, ARHGEF34P, FASN, EPS15L1, DOT1L, POLR1A, TBC1D24, PHRF1, TAF4, WDR90, ACP4, PROSER3, ARHGEF5, ACACA,
ZNF850, POLE, TCF20, SFXN2, MSH5, CEP295, PPARGC1B, NSD1, ZNF609, FAM227A, PRRC2B, XYLB, XRCC2, ZNF714, CEP89, BDH1, KIF1B, CLN8, CLEC16A, POLN, ZBTB25, TMEM120B, DCAF16, NCBP3, BTAF1,
DHODH, DIDO1, ZFP30, ZNF708, GSE1, EPPK1, WNK1, TBC1D30, MTCL2, ARID1A, ARID2, GFOD2, ZNF431, IQCE, WDR73, BICRA, P2RX5-TAX1BP3, ATAD2B, TANC1, LINC02210, RP11-274B21.1, DBF4B, METTL2B, HYPK, ESCO1,
SPATA13, RP11-111M22.2, RPS6KL1, MYSM1, SMARCA4, ZNF320, IRGQ, PLCXD1, ZNF621, PEX26, ZC3H18, EPN2, GEN1, ZNF557, KLHDC4, ZNF587, TET3, ZNF8, ZNF236, STX16-NPEPL1, PDP2, TMEM184A, MAVS, EMSY, PRRC2A,
MGA, SFI1, EXOSC6, HCFC1, ZNF382, LPIN1, TLCD2, ZBTB37, ARSG, ZNF544, EP400P1, ALMS1, EPN1, MTG2, RNFT2, MARVELD3, FEM1A, TUT4, SUGP2, PRSS27, SETP21, ACSF3, PPIP5K1, CYB5R5, SLC27A5,
SFPQ, RAD51D, ZNF480, ESRP2, CHD6, ZNF829, BTNL9, ZHX3, RANBP2, MORC4, CCDC88C, RBM28, ZNF101, METTL8, ZSWIM1, PHLPP1, MAPKAPK5, ZNF283, LIG3, NIBAN3, TONSL, CACNG8, ADGRV1, ZNF808, ZNF507,
CLK3, HUWE1, CTC-281F24.3, RGPD3, ZNF587B, TRIP11, USP32P2, DNAH7, PCDHGA8, SRCAP, DIS3L2, RP11-229P13.2, ZC3H14, ZNF891, TMEM266, ZNF85, RP11-452D2.2, FAM193A, SCAI, ATXN7L1, VTI1A, RP11-188C12.2, LRRC37A4P, ZNF37A, ZNF37BP,
SNAPC4, ZNF573, DDX19A, WDR31, TSLIG3C, MRTFB, YLPM1, ACBD7, AKT2, FBRSL1, MYO18A, VPS53, TRRAP, SPEN, CABIN1, PAXIP1, SRCIN1, PRR12, TTC7B, SETD5, ZNF551, HTN1, TNRC6B, STRC, ILF3,
SLC60A2, PPP3R2, HYKK, ZNF169, EWSR1, LIMD1, KIAA1958, XPNPEP3, AC005086.2, SMARCC2, BLOC1S6, ANKMY1, CAPN15, IYD, VPS13A, SPP2, FCAR, RPGRIP1L, BRF1, CHAF1B, DENND1A, UBN2, ZNF346, RP5-1000K24.2, CCDC14,
MCF2L2, SPICE1, NCOR1, TSEN2, R3HDM1, SON, PASK, C4orf36, TRIM41, MORN3, PRDM10, ANKRD11, CFAP70, AL136097.1, RP11-648O15.1, KDM4B, AGO3, AL354822.1, SPDYE16, ZNF445, RDH13, MTOR, RP11-10O17.1, ZNF667, GIPR,
PLEKHA7, RRP12, ZNF543, ZNF121, SMCR8, COG8, KMT2C, SLC7A14, ZNF780B, TYRO3, TNRC6A, ZNF562, RSKR, RPS6KA5, OLA1P3, L2HGDH, DIP2A, PRR3, AL596220.1, SRRM2, AL023806.1, ATAD5, TUBGCP4, RPL32P3, SLC22A20P,
PHLPP2, FYB2, ZNF721, CPSF6, FUT1, RP11-195B21.3, AC079753.4, EME2, AFG2A, PHC3, NOL9, DLEU1, FBXO46, DPY19L2P2, TRIM73, LRRC57, TRIM66, CCDC157, SLC35E3, ZSCAN29, B3GAT1, ACTR3C, NFIX, HAUS3, SCAF11
